Organism: Rattus norvegicus
Source: Gene Ontology annotations
Aspect: biological process
Evidence codes: IEA electronic annotation; ISO sequence orthology

Genes annotated directly (4):
- Ctnnb1 (catenin beta 1): acts upstream of or within, ISO
- Fgfr2 (fibroblast growth factor receptor 2): acts upstream of or within, ISO
- Shh (sonic hedgehog signaling molecule): acts upstream of or within, ISO
- Tbx2 (T-box transcription factor 2): involved in, IEA; ISO

GO term: mesenchymal cell proliferation involved in lung development
The multiplication or reproduction of cells, resulting in the expansion of a mesenchymal cell population that contributes to the progression of the lung over time. A mesenchymal cell is a cell that normally gives rise to other cells that are organized as three-dimensional masses, rather than sheets.
Identifier: GO:0060916
Parent terms: is a mesenchymal cell proliferation; part of lung development
